Organism: Homo sapiens
Source: miEAA, miRTarBase mature

microRNAs (7):
- hsa-miR-1-3p
- hsa-miR-10a-5p
- hsa-miR-125b-5p
- hsa-miR-153-3p
- hsa-miR-205-5p
- hsa-miR-339-5p
- hsa-miR-615-3p

microRNA set: PRDX2
